GO term: INTAC complex
Species: Xenopus laevis
Database: Gene Ontology annotations
Description: A protein complex containing Integrator and protein phosphatase 2A core enzyme (PP2A-AC) that stably associates with the C-terminus of RNA polymerase II and promotes premature RNA polymerase II transcription termination.
Identifier: GO:0160232
Synonyms: integrator-PP2A complex
Parent terms: is a nuclear protein-containing complex
Aspect: cellular component
Evidence codes: IEA electronic annotation; ISS sequence or structural similarity

Genes annotated directly (5):
- ints6l.L (integrator complex subunit 6 like L homeolog): part of, IEA
- ints12.L (integrator complex subunit 12 L homeolog): part of, IEA
- ints4.L (integrator complex subunit 4 L homeolog): part of, ISS
- ints8.S (integrator complex subunit 8 S homeolog): part of, ISS
- ints13.S (integrator complex subunit 13 S homeolog): part of, ISS

Genes annotated directly: part of, ISS; IEA (4):
ints6.L, ints6.S, ints12.S, ints9.S
